Organism: Homo sapiens
Source: Harmonizome dataset COSMIC Cell Line Gene CNV Profiles
Set type: cell line
Association: gene-cell line associations by copy number variation of gene across cell lines
Measurement: copy number variation by microarray

High copy number (3):
HLA-DRB1, HLA-DRB6, HLA-DRB5

Low copy number (3):
- IGHD (immunoglobulin heavy constant delta)
- IGHG1 (immunoglobulin heavy constant gamma 1 (G1m marker))
- BTNL3 (butyrophilin like 3)

Gene set: SU-DHL-4
cell line derived from haematopoietic_and_lymphoid_tissue (Cancer Cell Line Encyclopedia)
